# central conducting lymphatic anomaly

Organism: Mus musculus
Source: Alliance of Genome Resources disease annotations
Evidence codes: IEA electronic annotation; TAS traceable author statement

A lymphatic system disease that is characterized by dysfunction of the thoracic duct or cisterna chyli, leading to a retrograde flux of lymphatic fluid or abnormal drainage of lymphatic fluid and that has material basis in heterozygous mutation in the EPHB4 gene on chromosome 7q22.

Associated genes (2):
- Mdfic (MyoD family inhibitor domain containing): implicated, TAS PMID:35235341
- Ephb4 (Eph receptor B4): implicated via orthology, IEA based on EPHB4 (Hsa)

Identifier: DOID:0081030
Synonyms: central conduction lymphatic anomaly; HFASD; LMPHM7; lymphatic malformation 7; nonimmune hydrops fetalis and/or atrial septal defect
Parent terms: is a hereditary lymphedema; is a autosomal dominant disease; is a atrial heart septal defect; is a Hydrops Fetalis
